Organism: Rattus norvegicus
Source: Gene Ontology annotations
Aspect: biological process
Evidence codes: IDA direct assay; IMP mutant phenotype; ISO sequence orthology; ISS sequence or structural similarity

Genes annotated directly (8):
- Gnat2 (G protein subunit alpha transducin 2): acts upstream of or within, ISO
- Kcnj10 (potassium inwardly-rectifying channel, subfamily J, member 10): involved in, IMP PMID:17091490
- Slc17a6 (solute carrier family 17 member 6): involved in, ISS; ISO
- Slc17a7 (solute carrier family 17 member 7): acts upstream of or within, ISO
- Slc17a8 (solute carrier family 17 member 8): involved in, IMP PMID:12097496; IDA PMID:12388773
- Slc1a1 (solute carrier family 1 member 1): involved in, ISO
- Slc1a3 (solute carrier family 1 member 3): acts upstream of or within, ISO | involved in, ISO
- Vps54 (VPS54 subunit of GARP complex): involved in, ISO

Further genes annotated to more specific terms (26):
- Arl6ip5 (ARF like GTPase 6 interacting protein 5)
- Cln8 (CLN8, transmembrane ER and ERGIC protein)
- Epm2a (EPM2A glucan phosphatase, laforin)
- Grik1 (glutamate ionotropic receptor kainate type subunit 1)
- Grm1 (glutamate metabotropic receptor 1)
- Kcnj8 (potassium inwardly-rectifying channel, subfamily J, member 8)
- Lrrc15 (leucine rich repeat containing 15)
- Nf1 (neurofibromin 1)
- Ntsr1 (neurotensin receptor 1)
- Pak1 (p21 (RAC1) activated kinase 1)
- Psen1 (presenilin 1)
- Slc1a2 (solute carrier family 1 member 2)
- Slc1a5 (solute carrier family 1 member 5)
- Slc1a6 (solute carrier family 1 member 6)
- Slc1a7 (solute carrier family 1 member 7)
- Slc25a12 (solute carrier family 25 member 12)
- Slc25a13 (solute carrier family 25 member 13)
- Slc25a18 (solute carrier family 25 member 18)
- Slc25a22 (solute carrier family 25 member 22)
- Slc38a6 (solute carrier family 38, member 6)
- Slc3a1 (solute carrier family 3 member 1)
- Slc7a11 (solute carrier family 7 member 11)
- Slc7a13 (solute carrier family 7 member 13)
- Ttyh1 (tweety family member 1)
- Ttyh2 (tweety family member 2)
- Ttyh3 (tweety family member 3)

GO term: L-glutamate import
The directed movement of L-glutamate, the L-enantiomer of the anion of 2-aminopentanedioic acid, into a cell or organelle.
Identifier: GO:0051938
Synonyms: L-glutamate uptake
Parent terms: is a dicarboxylic acid transport; is a acidic amino acid transport; is a L-amino acid transport
Child terms with annotated genes: L-glutamate transmembrane transport (29); glutamate secretion, neurotransmission (3)
